Organism: Pseudomonas aeruginosa PAO1
Source: Gene Ontology annotations
Aspect: biological process
Evidence codes: IDA direct assay; IMP mutant phenotype

Genes annotated directly (1):
- PA5388 (hypothetical protein): involved in, IMP PMID:19406895; IDA PMID:19919675; IMP PMID:19919675

Further genes annotated to more specific terms (8):
- PA3888 (ABC transporter permease)
- PA3889 (ABC transporter)
- PA3890 (ABC transporter permease)
- PA3891 (ABC transporter ATP-binding protein)
- PA5095 (ABC transporter permease)
- PA5376 (ABC transporter ATP-binding protein)
- PA5377 (ABC transporter permease)
- PA5378 (hypothetical protein)

GO term: carnitine transport
The directed movement of carnitine into, out of or within a cell, or between cells, by means of some agent such as a transporter or pore. Carnitine is a compound that participates in the transfer of acyl groups across the inner mitochondrial membrane.
Identifier: GO:0015879
Synonyms: vitamin Bt transport
Parent terms: is a amino-acid betaine transport
Child terms with annotated genes: carnitine transmembrane transport (9)
